Organism: Rattus norvegicus
Source: Rat Genome Database, Mammalian Phenotype annotations

Genes whose perturbation gives this phenotype (1):
- Kcnj16 (potassium inwardly-rectifying channel, subfamily J, member 16): PMID:30605394

Phenotype: hyperventilation
a state in which there is a increased amount of air entering the pulmonary alveoli (increased alveolar ventilation), which causes an decrease in arterial carbon dioxide level
Identifier: MP:0002320
Synonyms: increased alveolar ventilation
Parent terms: is a increased pulmonary ventilation
